Disease: dilated cardiomyopathy 1BB
Species: Homo sapiens
Database: GenCC gene-disease validity submissions
Identifier: MONDO:0013030

Genes (1):
- DSG2 (desmoglein 2): limited (autosomal recessive, Ambry Genetics); limited (autosomal dominant, ClinGen) PMID:21859740 PMID:28764973; limited (autosomal recessive, Labcorp Genetics (formerly Invitae)) PMID:16773573 PMID:20031617
